GO term: somatic muscle development
Species: Xenopus tropicalis
Database: Gene Ontology annotations
Description: The process whose specific outcome is the progression of the somatic muscle over time, from its formation to the mature structure. Somatic muscles are striated muscle structures that connect to the exoskeleton or cuticle.
Identifier: GO:0007525
Parent terms: is a muscle structure development
Aspect: biological process
Evidence codes: IBA biological aspect of ancestor; IMP mutant phenotype

Genes annotated directly (2):
- nkd1 (naked cuticle homolog 1): acts upstream of or within, IMP PMID:15687260
- ppp2r3a (protein phosphatase 2 regulatory subunit B''alpha): acts upstream of or within, IMP PMID:15687260 | involved in, IBA
